# ELF1_MCF-7_hg19_1 (part 1 of 3)

Organism: Homo sapiens
Source: Harmonizome dataset ENCODE Transcription Factor Binding Site Profiles
Set type: transcription factor binding site profile
Association: gene-transcription factor binding site profile associations by binding of transcription factor near transcription start site of gene in cell line
Measurement: transcription factor DNA-binding by ChIP-seq

Genes (8336):
SNRPA1, UMODL1-AS1, MIR3175, SNORA16A, YJU2, MAP2K5, LINC00612, MAN2A1, MXD1, CLPB, H4C16, HCST, SCAF1, RIMS2, HOXA1, KYAT3, NEURL2, TAF7, MTA2, TSR1, ZNF335, STRIP1, TRA2B, H2AC12, PSKH1,
EEFSEC, RLIM, CNTROB, IFT70B, ZNF805, STX12, KIF4A, CSRP1, PUF60, CUEDC2, DOP1A, ASAH1, POLR1F, HAUS8, PTDSS1, OSGEP, BAD, MIR4505, TXNDC12, WWP2, SDR42E1, MRPS34, NOPCHAP1, RPS29, THAP2,
TRIM56, TMEM128, CHMP4B, PASK, PRKAR1A, BAK1, BRAP, PARP14, WDR53, COP1, PDCL, RBAK, PARP8, FZD5, METTL9, WDR3, TMED8, NICOL1, STX4, BRD10, EFNB1, ODAD1, MIR203A, SAR1B, NELFB,
FTSJ1, PRKN, PIERCE1, ATF6, VPS9D1, TRIR, ASXL2, LOC100506469, ARHGAP18, PQBP1, ZNF416, MIRLET7I, GALNT4, MARCHF5, LINC02716, C1RL-AS1, MBNL1, LNX2, NOD2, MAP4K1, PIK3R2, MALSU1, ARMH3, ATP2A3, ZCCHC8,
GRHL1, CYSTM1, CCL2, KGD4, SNORD104, ZNF410, ZNF625-ZNF20, QSER1, LOC100506083, IARS2, ZNF266, MCPH1, DNAH3, NTPCR, HAUS3, C1orf159, NEU3, CCDC85B, FTH1, OGA, KIF20B, GCC2, HAUS2, VPS4A, PITRM1,
DYRK1A, PSMD7, MIR1538, SAV1, TMEM9B, CAMLG, N4BP2, B3GAT3, ZNF524, INTS10, GPN2, CCNL2, FIRRM, RBM22, MIR3143, ING3, UNC45A, LYSMD2, HIF1AN, XPNPEP3, AHSA2P, PCK2, HSPA2, POLR2A, ZFP62,
DIAPH1, FUCA2, EOLA2, SNRPD2, USP32, SYCE2, ZNF219, MOCOS, HOXC13, ATP5PO, CYP20A1, OXLD1, ATP8B1, MITD1, CNPPD1, NCSTN, ELP5, GYG1, FAABTP, YTHDF2, SLC25A6, HERPUD1, TXNDC11, HEATR1, CCDC88C,
AJUBA, UTP11, GPR160, EIF2S3, METTL2A, ADH5, TMEM143, TRUB2, SUCO, CLPTM1, PHF13, CHD9, POGZ, COG5, DNAH7, RPS20, DMAC2, CASP3, LOC728743, PLEK2, JMJD7-PLA2G4B, MRPS14, IL17D, RNU6ATAC, SLC5A6,
ZNF37BP, PRMT9, PEX16, TBC1D25, TUBGCP6, THAP11, PET100, TAOK2, ZDHHC24, PTBP1, ACYP1, UBAP2L, AKIRIN2, MRFAP1, CUL1, AHCY, TXNDC17, VDAC1, PAK2, COQ8A, NUCLEOLIN, DGUOK, SDHB, COG8, JRKL,
TOMM6, TYMSOS, PRAME, ANKRD18DP, FASTK, VAV2, RHOQ, ZNF384, SEC61A1, AP3D1, ADAM17, C11orf24, RRM2B, XKR9, NAA38, KCNG3, NVL, SPC25, SMIM14, PHF5A, CYREN, TRIP13, AFG3L2, HMGCR, ATP1A1-AS1,
MIR4727, RGS5, DNAJC17, MED10, LPCAT3, TP53BP1, CFAP95, ZNF165, ORMDL2, NUDT19, HSPBP1, NUDT13, POP7, SOCS7, ZZEF1, CYB5D2, MBD6, EXOSC3, ZNF229, SYCP2, TEN1-CDK3, FKBP11, THAP4, COQ7, SYF2,
TMEM106B, ILRUN, TMUB2, TPP1, SLU7, ZNF800, DR1, LOC100506746, NOM1, ZNF544, ANKRD49, CDK11A, CHURC1-FNTB, FBXO28, BCAP31, BNIP1, CCDC136, SPOUT1, SLC39A13, NAA15, HID1, ANG, TAF2, CCT7, TRIP12,
LMX1B, UBAC2, E2F2, AAK1, RRP9, AP3M2, PRPF40A, SNORD42B, FBXO7, TRAIP, GOLGA4, EDC4, THUMPD1, RBM48, CNOT4, PNRC1, USP34, EIF4A3, MORC3, ESR2, ACTR1A, RMI1, TSTD2, ADCK2, TXNIP,
ROCK2, ZNF436-AS1, SNORD68, ICMT, SPEF1, NR1H3, PP14571, CNDP2, TEX10, LOC645513, IFITM10, ZWILCH, SFXN2, MIR4530, OGT, EZR, LUC7L, PGAP6, ANAPC2, FGFR1OP2, TTC23, ZNF778, VAC14, MIR345, PSMC3IP,
RRM1, LTAP1, IFNB1, STX5, DNAAF19, TIPRL, GSTCD, RNPC3, ATAD1, CC2D1A, CACTIN, MFN2, MTFR1L, TENT5A, NFIA, SEPTIN10, MAP3K12, ZNF593, USE1, MSL3, LINC00265, UNC50, UTP20, FOXH1, CDC45,
ESYT2, CEP104, GOLGA7B, RFC1, MLX, C2orf68, LOH12CR2, KRT8, ATF6B, ZBTB14, NALF2, GPBP1, DYNLT2, TBCCD1, FBXO36, RANBP9, ST20, BRWD3, PPIL4, NUDT7, DMWD, RNF114, RAB30, ZNF461, DDX31,
CFAP299, N4BP3, AP5S1, TOX4, HDAC3, NBR1, RNF223, RABL2B, THAP8, KCTD10, SKIDA1, ATP6V0B, GDE1, FAM162A, UCK1, PBRM1, SPAG4, PRDM10, LMBRD2, DHRS4-AS1, MIR4716, SHLD1, AIDA, ZFP91, PIP4K2C,
KLHL28, SNORA9, MMP15, CCDC117, CNPY2, NBPF3, MROH8, GALNT3, YIPF6, SUN1, GLTPD2, ARHGAP12, HSPB1, FHIP1B, LOC100288069, CASKIN2, ZFP14, MINDY3, DNAJB12, SP4, CIMIP6, BCL2L12, MIR1181, CLASRP, PARP16,
ANKRD46, UROD, PLEKHB2, LOC648987, KIF27, MBNL3, PRIMPOL, TNKS2, ANKRD34A, CTF1, SNORA3A, TMEM185A, POP1, RIOK3, DIS3, RPS14, LURAP1L, IER2, ZNF354C, LINC02870, HCN1, ZBTB33, PIK3C3, MRPL1, GATAD2B,
FAM151B, ERH, DBNDD2, FBXW11, MED18, YY1, ZNF92, C20orf144, EMC1, RNF24, QNG1, MLYCD, RND2, DCAF6, IMPA2, TPR, ZNHIT1, SCAMP5, ZNF581, TBC1D23, THAP5, RGS9, SEC11A, GRK6, RNF168,
MAL2, DNAAF2, NMNAT1, LSM1, DBNL, IKBKG, INAFM1, PPIB, ADAMTS9-AS2, C6orf52, HSD17B11, SLC19A2, CCDC137, SNORD50A, SNORA71E, SND1, ZNF195, PSMB2, POLR3H, WNK1, ADI1, PRKAG2, IPO11, PCDHB9, CALU,
PCLO, ABTB1, AP1S1, ZNF16, GDI2, MTG1, KCNS3, EMB, UNC13D, LCMT2, ANKEF1, TPGS1, TRUB1, SNRPB, LRIF1, E2F6, SUGT1, NLK, HTRA2, ARHGAP5, TMEM170A, PISD, TOR1B, MIR4479, BLTP2,
PRXL2A, CBLN3, UTP3, SLC30A7, PHTF1, INCENP, RNF10, DNM1L, HACL1, SLC29A2, MED22, ACSS3, MRPL44, SLC4A11, ING5, CABIN1, PPP2R5A, ACADL, FLYWCH2, ZSWIM8, MIMS1, KCTD11, LOC100288842, CLTA, PRORSD1P,
CGN, VRK3, PACS1, EIF2B1, POC1B, MRPL48, POLR2D, ABCD4, METAP2, AKAP8L, RAD51C, SKP2, RASAL1, ARHGAP19-SLIT1, RCC2, RALBP1, ABCC11, TUSC1, GPR137C, CFAP52, C19orf53, SNORA44, KMT2A, MIR365A, NCDN,
NAA35, CCNO, PPP1CC, NTRK1, SHQ1, TAF4, NDUFC1, SRFBP1, LOC100289361, PRPF3, BAZ1B, LAMP1, USB1, DNAJB1, DNAI7, FOXJ3, MFSD11, DECR2, POFUT4, ATXN7L3B, COQ4, ZNF41, LZTFL1, BACE2, APEX1,
FGFBP3, RGP1, CLCN3, SNORD43, LRRC58, SNORA6, MIR4733, TIMP1, H4C13, ANKRD13C-DT, KLC2, STRN, MIR378D2, CBFA2T2, LIPT1, PRPF18, EXOC2, PKD2, TSLIG1, DGAT1, DHX34, BAZ2B, ZNF571, FBXL16, JPT1,
VPS37D, DNAJB6, MPHOSPH10, POLH, MIR153-1, PARP11, ARHGAP42, USF3, RGS9BP, ERCC6L2, GNL3, ATG14, SAMTOR, PTPRE, SLC35A2, H4C4, RREB1, CISD2, BECN1, PPP2CB, DEPDC4, PCBD2, MAP3K13, RAD52, PNPT1,
NDUFS8, BICD2, C21orf58, SLC27A2, HMOX2, ZNF14, VIPAS39, TOR1A, HYPK, POLQ, MPV17L2, LRRK1, BATF, NUP188, RASAL2, YAF2, OSBPL8, ESF1, GFUS, POLR2B, SNORD35B, NFYC, ALKBH2, TERF1, ZNF25,
ZNF343, SF3B1, DDX19A, TMX3, PPM1G, TMEM183A, VAMP8, CES2, PRPF38B, OTUB1, TCEA1, SORBS3, CDIPT, LSS, SH3YL1, PIK3IP1, ACP2, TAF10, CAPZB, LINC00652, GADD45A, GMPR2, CMTR2, CSGALNACT2, CLDN12,
GNAI3, OLA1, TIMM50, BMAL1, NUDT16L2P, CASP8, PAN3-AS1, CEP41, NQO1, BCKDHB, TEX19, MAP3K21, ZNF620, TMEM59, BBS7, PLEKHJ1, SLC38A2, MCF2L2, KCNH8, OMA1, CLOCK, ERGIC3, EIF2D, CD58, AGAP2,
UBE4A, HCN3, PDS5B, YTHDF1, RCC1L, AK9, NUDT5, CYP1B1, ODR4, LFNG, GPR148, SOX13, BBS5, DBIL5P, HYOU1, SFT2D2, FSAF1, ZBED8, STBD1, GPALPP1, PPP2R3C, PLBD2, PSEN1, SUMO1, LINC00324,
PTK6, RNF146, PLPBP, FUNDC1, GAR1, HINT2, MGAT1, CWF19L1, POLR3A, CDKL3, ZDBF2, NDUFB2, OXNAD1, CCDC39, LOC100129917, OAS3, PDIK1L, MGC72080, SMARCD2, LHB, DHCR24, B9D1, ATP6V1G2, TOR2A, ARL8A,
ZNF703, IQCH, SNORA84, TREX1, TBL2, EXOC7, ID3, INTS13, PDCD2, ZNF773, SPCS3, RASA2, HNRNPA1, SPATA7, LYSMD4, NSRP1, LYSMD3, EXOSC8, NEU1, CCDC24, FAM199X, MANSC1, HOXB7, WDCP, ZNF222,
PUSL1, GGT7, MACC1, ATXN1L, NDUFS3, APH1A, IL6ST, RPLP0, ZNF700, TEX14, ABCC8, ZNF252P, PFN4, FIMP1, PHPT1, E2F5, TNFRSF1A, HELQ, SNX1, INSIG2, DBR1, PIGS, SLC25A35, ASPHD1, RPP38-DT,
RBM14, ORC3, TMEM14C, TBC1D5, C19orf47, PIGM, TOB2, RNF13, KLHL42, SH3TC1, SUGCT, NOC3L, MTCH2, CDK19, CUL2, PRKAR1B, RESF1, TMEM161B, ZNF783, CWF19L2, OS9, CANX, SF3B6, C19orf12, BLM,
AP4M1, GTF3C2, SMG8, ZNF575, IK, MIR4426, FAM222A, LTA4H, KCTD20, ZNF707, IVNS1ABP, AHCTF1, ARIH2, FDXR, RNF38, COPS8, SMC2, TRAPPC4, KIAA1143, RRBP1, FAM24B, EIF4G1, LPAR2, TCTN1, CMSS1,
CHD7, IMP4, TAPBPL, IDH3B, STK40, PGM2, PRDM10-DT, MYO9A, UBE2M, CEP295, DZIP3, XRCC2, H1-3, ERGIC2, ARHGEF2, CEP126, MAX, CFAP263, HNRNPA0, CENPL, ATP6V1E1, STAT1, DCAF13, OXSR1, PCF11,
TIGD2, L3HYPDH, WDR48, OGFR, ATP6V1A, AHR, ANKRD39, DNAJC14, STRN3, ELOC, CLPSL1, SLC22A17, EIF3A, SFT2D1, YEATS4, CFAP119, ZNF444, PYGO2, KDF1, PGLS, C6orf89, LRRC59, RDH10, WIPF2, EIF3E,
VPS26A, NFATC4, FBXO24, PIAS4, HOXA4, ARSA, RRS1, JMJD1C, NDUFS6, UROS, ZNF436, NOS3, ANKRD17, PRCP, MIR3178, TRIM7, ABT1, AATF, LNP1, ASTE1, VPS8, SYT12, HIF1A-AS2, KRR1, PTGFRN,
MDC1, LOC652276, FUNDC2, EMID1, SCRN2, CEP95, IFRD1, KDM3B, PRELID1, STK3, DNAJB11, GCSH, DYNC2I1, UGCG, TRAF4, PINX1, DDX47, MIR4757, LHPP, H2BC11, ZNF493, TTC21A, SETD9, PIGH, GPHN,
IRS1, NECAP1, GPN3, IRF5, LAMTOR3, LOC100507462, MTHFR, HMGXB3, SMIM19, CASTOR1, CBS, NLRP1, CDS1, EPB41L5, MBOAT7, NUCKS1, AKAP11, TXNDC16, FBXL12, BIRC2, CHMP6, ANAPC10, HDAC10, RBM3, IFT22,
STX6, CCNB1IP1, ZC3HC1, H3C10, TEAD4, KIF6, RBM26, BBS12, TIMM21, PRAF2, ILF3, PRC1, SNX5, NIFK, LSG1, LNX1, CBR3, LGALS3, LAMTOR4, TMEM217, RFX2, KIF18A, SLC25A15, PDCD7, NR1D2,
CFDP1, MFSD6, G2E3, HEXIM2, NAT10, POLDIP2, TTC41P, HSPA9, DUSP18, CEBPG, ZBTB4, TOE1, MUL1, ZNF780B, MSTO2P, DEDD2, SSH3, GPN1, H4C5, AEN, GRPEL1, APLP2, CCNL1, KRABD5, WASHC2A,
TRAF3IP2-AS1, CLNS1A, RNF151, LAMC2, RPL23AP7, CHMP3, USP13, IFT74, SLC35E1, ATL1, INTS1, METTL1, MIEF1, NOP53, HIGD2A, MYO9B, FICD, OSBPL7, VAMP1, PSMD8, ZNF557, LOC339807, FBXL6, MYBBP1A, FANCD2,
ANKFY1, MAPDA, THRAP3, SLC52A3, SSBP1, MYL6, CDC50B, SERPINH1, PPP6C, MAP1LC3C, FLOT2, SERINC3, SENP2, METTL18, RPAP1, GINS2, IFT43, TMEM230, KLLN, ARMC10, PITPNM1, PRR14L, EIF4A1, ESRRA, TANGO2,
ETV6, ISOC2, HSP90AA1, FAU, WDR74, MFAP3, GALK1, RAPH1, ZSCAN30, CHN2, RGL2, MAPK7, CBX5, DDI2, AHCYL1, ZFP1, NPTN, DCUN1D1, ENTPD5, EPS8L2, KXD1, UVSSA, FAM161B, C21orf91, RBM15,
LY6S-AS1, MAIP1, ING1, PAX9, PSMC2, USP15, ZNF211, RANBP6, ANKRD37, MIR1292, XRN2, PAWR, C1QBP, FBXW5, CPNE1, PARL, PAXBP1-AS1, FNTB, PSMD14, MAPKAPK5, MCM3, TMED9, LARGE1, SQOR, AIF1L,
AOPEP, MAP3K11, LOC286059, MIR1281, IDI1, VGF, TBCC, CDT1, MORF4L2, MIR636, TUBGCP4, CAPZA2, TLL2, INO80D, SLC1A5, SLC16A13, CHCHD3, KBTBD8, HNRNPR, SMG7-AS1, MIR4792, SETD2, RPL24, ARHGAP22, NAF1,
CFL1, B3GALT6, RPL10, ERLIN2, DCBLD1, CSNK2A1, TUFM, CENPH, HINT1, ERN1, LRRIQ3, ARID4A, TMEM179B, UBXN2B, THBD, TRIB1, PRIM2, SAT1, ZNF605, ROMO1, MTRF1, LOC399815, NAA50, MNS1, TTPAL,
SMARCAL1, JUNB, PLEKHA3, MAML1, PPP1R26, ALKBH5, DNAH6, KRABD3, DNMT1, CRTC2, NUFIP1, NARF, PYROXD2, TEX22, BRD3OS, HIKESHI, TMEM69, LSR, GLE1, ALDOA, TMEM181, LOC642236, HNRNPK, C3orf18, ZNF875,
RELCH, NABP1, SLC25A5-AS1, VRK1, CIMIP5, FAM149B1, MARCHF10, TSGA10, SFT2D3, BCKDK, FAM91A1, ZNF76, CHST15, SYT1, ZNFX1, ANKAR, PJA2, C1orf174, APOD, ZYX, SNORA57, CACNA1S, SLC75A1, FAM120A, S100A2,
PRKCH, LOC100288846, DRG2, WDSUB1, CMAS, FBXL13, MAPKBP1, ERCC1, HOXA11-AS, MAVS, GMFB, PIP4P2, AAAS, RAB12, NOL6, RRP1B, PLEC, ZNF682, TM9SF4, RC3H2, TFF1, PPP3R1, KLHL35, MRPL50, DYM,
DFFA, ANTKMT, PLCXD1, RPUSD2, FAM204A, SPTSSB, ERV3-1, DUSP1, ZBTB25, STIP1, PDCD6IP, SLIRP, H3C1, TRIM24, POLE4, FANCM, ABHD17A, DLX4, MARK3, R3HDM1, CCDC57, RAB6A, TBC1D8, TMEM14A, S100A13,
RHBDD2, FBXO27, DCLRE1B, SUB1, MBLAC2, TYK2, PCNA-AS1, KLHDC3, TMEM260, MFSD8, MYPOP, CYTH2, TRIQK, IL17RA, TAMM41, UFD1, VEZF1, GUK1, NR6A1, REPIN1, FBXO48, LINC00235, PRKAB1, GIN1, KIF5B,
CDK17, GPS2, RNF166, ATG7, KLHL9, OSBPL10, CETN4P, TMBIM4, PEX11B, SDF4, DDIAS, LOC100499484, NEDD1, EIF3F, ITGB1BP1, GPR35, EXOSC4, PDE12, CCDC86, MIR4741, SMIM5, PRMT5, GNL3L, RPF2, ZNF398,
YTHDF3, ZNF45, RAB5A, LUC7L3, ELF3, USP39, NUP35, RFK, SRSF5, ANKRD10, H1-4, COX6C, ZBBX, EEF2K, DCUN1D2, PNPO, BICDL2, STX18, ZNF619, MRM2, MAST1, PYCARD, IMP3, OGG1, SYT5,
SMNDC1, SEC24B, EIF2S2, SIRT3, TTC23L, IRGQ, MYO5A, STX17, EID2, PLGRKT, CCNYL1, CHCHD2, TMEM95, SYNJ2BP-COX16, SP140L, APTX, RPL21, ZNF227, MMUT, EIF4EBP1, BNIP2, NRF1, CDC50A, GMCL1, FANCB,
MAGEH1, DCAF11, TARS3, MIR4453HG, TOMM22, CHTOP, MLKL, COL6A4P1, RPL10A, NT5C3A, BRI3BP, C6orf120, STEEP1, TRIM13, ZSWIM3, ADPRM, MRPS26, SNRNP25, MGMT, DCAF12, MAP3K7, SHPK, CRY1, NFS1, NOL11,
SPRED1, ZNF669, WDR4, ITFG1, E4F1, GUSB, EOGT, USP38, PRKAA1, CRY2, PI4KB, MARF1, SPTAN1, NAPEPLD, CDNF, ALKBH4, STARD3NL, MAMSTR, MEA1, ATP2B4, ANAPC15, AVL9, FOS, CSTPP1, GFPT1,
NR2C2, ZNF22-AS1, WNT3, MYLIP, ENOX2, MED8, FAM78A, ZNF443, PGRMC1, N4BP1, ST20-MTHFS, NUP42, RPS10, SYNJ1, NECTIN2, DHX37, CBLL1, TBC1D10B, LRRC42, MELK, CDK11B, MTDH, PAK6, JHY, ESS2,
LANCL2, TRIM62, HAGHL, RNF39, MIR659, RRAS, DVL2, TPRKB, MIR4522, ZNF562, ZNF93, JRK, UHMK1, CAB39L, BICDL1, MTRR, ABCA5, LAPTM4B, PUS1, UQCR10, ZFAND5, CEP164, CCND3, KIFBP, LYPLA2,
MAF1, LOC644656, SLC35F6, MICU1, SVIP, ALKBH1, MAPKAPK5-AS1, TLR2, CFAP61, IQCB1, BDKRB2, HM13, SUPT3H, RPS19BP1, PAXBP1, UNG, RDX, SP100, SPSB3, POLG, LAPTM4A, TIMMDC1, CPT2, NDUFAF7, HRH2,
MRPS27, SYNJ2BP, LENG8, STOML1, FNDC3A, TIPIN, SMPDL3A, YARS1, LINC00469, SPAG9, RAB11B, ITGA6, ZCWPW1, PCDHGC3, NEDD8-MDP1, CCR1, SEC13, PIP4K2A, RCOR3, MCMBP, PRDM15, TDP2, CLUHP3, PPP4R3B, HSPE1-MOB4,
ZKSCAN8, SLF2, NUP85, ARGLU1, PPARGC1B, LOC441666, PRMT2IP, MPC2, SLAIN2, ZNF765, NF2, AAMDC, ATP5MF, KIF23, RAB25, MIS12, GPATCH11, CSNK1G1, SLCO4A1, UBQLN4, TMEM160, STEAP3, DCUN1D5, SLC52A2, URB1-DT,
CLDND2, TICAM1, UBN1, AGTPBP1, SEC22C, TMEM87B, POLA2, SNAP47, CISH, RCE1, PLA2G15, GLOD4, B3GNT3, CTSD, TASOR2, PCIF1, MRPL18, WDR45B, PRMT3, BICDL3P, TANGO6, SNORA21, TSC2, ZNF91, ITPA,
C9orf163, BTF3L4, MIR203B, SDE2, LMNTD2, ELMOD2, CYP39A1, SON, SERPINI1, MEX3C, JPX, MIR425, SAXO2, MRM1, WDR27, MAPK1, SNX14, MRPL47, RBM26-AS1, SNORD76, MCM6, LGALS8-AS1, HDAC5, SLC39A3, MIR3199-2,
CHCHD4, MAP3K5, SIRT7, C12orf60, NUBP2, GHITM, RUFY1, TJP2, CIAO2A, PARP3, RANBP2, ANAPC13, SEPTIN7P2, TINF2, FKBPL, RPS25, CCER1, ZBED3, UBTD2, RHBDD3, CCNB1, CCDC97, SNORA14B, ARFRP1, PYM1,
GNS, CPAP, VPS26B, SNX11, ZNF174, GPR135, CAPNS1, BMP4, ZNF420, TFPT, QTRT2, SEPTIN7P9, MIF4GD, THEM4, PPCS, HDDC3, LIN7C, DGCR8, ZNF121, RXYLT1, C2orf76, ZSCAN9, GAPDH, ZNF506, SACK1D,
CACFD1, MRE11, POLD3, CHMP5, ARPC4-TTLL3, ZNF442, AGPAT1, TH, SNX19, MAPK6, TRAF1, FBXO31, ICE2, PLRG1, PRKCI, HERC4, RPGRIP1L, CARS1, SPICE1, ZYG11A, TMEM245, PRPF8, ELP1, ATG4A, EXOG,
RAB7A, LINGO1, WDR44, LEKR1, LOC646626, ARL16, INIP, MRPL57, LBX2, DLG2, WDR54, C9orf152, CLIC3, BRWD1, RPL39, PPM1K, ZSCAN16, IMMP2L, ZDHHC4, CFAP92, ZNF155, ARHGEF39, CACUL1, RTN4IP1, LRRC41,
MGA, SNORA11B, ATP5MK, SNRPB2, HNRNPA1L2, ETNK1, ATF2, CSTF3, ITFG2, RPL18, P2RX4, QTGAL, NXNL2, CEP55, PPP1R21, RPL6, PSMF1, CDK5RAP1, RPL28, ATP1B1, PDK4, GOLT1B, LOC153684, ZNF296, DICER1,
ITGB4, RBBP7, BAIAP3, DBT, SUPT6H, OLMALINC, WDR45, MINPP1, PCID2, LINS1, LRRC61, ZNF678, B4GALT1, C9orf40, PPP1R15B, ADSL, STAG1, ACAA1, DPP7, AARS2, TSC22D2, RAD18, SIRT4, CEP76, RSBN1L,
DMAC1, SLC37A3, CEP83, VDAC2, PLEKHH3, AP2M1, VPS29, VPS26C, WDR35, USP4, MIR2277, SPATA6L, NR2C2AP, SPA17, MRPS16, FANCF, CCDC50, LRG1, USP6NL, NUBPL, ATL3, LMLN, AGA, FAM120B, RNASEH1,
H2AZ2, B3GALNT1, CCDC90B, UBXN6, NOXA1, STX8, ZPR1, NACA, ARID1A, AZI2, CFAP46, TXNDC9, MIOS, MUC2, EXOC8, KNTC1, TM9SF2, LOC401052, TRAM2, ZNF35, GEMIN8P4, ZNF189, ACVR2A, INO80C, MED27,
XRCC6, MRPS2, TMEM183BP, ITGB3BP, GON7, BLOC1S3, TEDC1, WDR75, TRNT1, OARD1, FMO5, SPRTN, EXTL2, TIMM17B, YIPF2, RNF216, SUGP1, SELENOH, MED1, SMC5, GTF3C6, DERL1, SMAP1, FAM110A, SCAND1,
RPS21, ST3GAL2, ABHD2, TRAPPC2B, TBX6, NPAS4, HAT1, AAGAB, KIAA1958, MIR3655, GALNT2, PEDS1, GTPBP4, TMEM238, TMEM94, PGM3, GOLGA7, VPS36, CD55, ZSCAN20, ATP6V1C1, DCUN1D4, TAF1D, SRD5A1, RPL7L1,
PSMD4, JMJD4, RABIF, FBXW2, SMAD3, LOC283194, SNORA64, MYCBP2, NAXD, ZMIZ2, PPARD, PIMREG, ZNF26, HS3ST3B1, TMUB1, CYB5R4, RNF187, LOC100505666, MR1, KATNA1, BRF2, CFAP276, PALB2, TMEM256, MYADM,
SCLY, ZNF594, TNFAIP8, ATF7, SAXO6, HPCAL1, RAVER1, SEM1, ADAT1, MRTFA, TIPARP, H2BC17, CARS2, NDUFA13, SLC25A36, AK7, OSGEPL1, CCDC184, NOL4L, KLF9, CANT1, HNRNPA1P10, DLX3, THOC5, AFF1,
LETM2, RPL4, TNPO2, ALS2, TRNAU1AP, CCNG1, RPL36, ZNF518A, ACCS, PAN2, C11orf71, DUSP2, TIMM10B, BACE1, MEGF11, TMEM116, ETFB, CRACR2B, TRIM4, MXD4, SHARPIN, DNAJB14, RTN4, METTL21A, ATP7A,
CRCP, ZNF718, SPTBN2, SETDB2, CALM3, VWA5A, MIR3960, CGAS, LRP10, FANCC, SCRN3, TAF5L, MRPL58, GABARAPL2, NUP210, ARMC9, ZNF573, SETD1A, TYW2, USP24, KLHL20, LEPROTL1, FIP1L1, BAP1, MRPS25,
WSB2, DROSHA, CNIH4, ATP6AP2, SLC67A2, TMEM35B, MIR3184, ASCC3, RRP8, EFHD2, ZNF823, DHX40, TAF1B, MUC1, TRMT6, WASHC2C, ZNF57, SH2D3A, ANGEL1, PROCR, GAD1, FGF18, MRPS21, TOP6BL, TRAPPC12,
RBM47, FNIP1, CA5BP1, BUB1, AVPI1, NDC1, MIR554, SLC35A3, BCAP29, MKI67, LOC81691, RFXANK, RPSA, ADRM1, AP1G1, DEDD, UTP14A, LOC100133315, MED25, SUPT20H, HMG20B, NOP56, ACTR2, DESI1, TGIF2-RAB5IF,
HDLBP, EAF1, ABHD17B, GNA13, POGLUT2, CARF, SNRNP200, MIR4258, ZDHHC17, TNFAIP1, UBTD1, RAB4A, BTBD9, RNF20, LRFN4, EFR3A, MPC1, XRCC3, MNT, ZNF785, DYNLRB1, COMMD8, MLLT1, TRPT1, EEPD1,
SBDS, UTS2B, DET1, HRAS, SYNGR4, CLK1, CHCHD1, ZNF688, MAD2L1BP, NMD3, GNG5, RHOJ, MMACHC, C4orf33, PRKRIP1, PCMTD2, FBH1, THAP6, TAF1C, RBPJ, AGL, CHMP2A, KNL1, ARFGAP1, PEX1,
ZC3HAV1, MFSD12, RALA, ITPK1, PTTG1IP, GOLGA1, RBMXL1, CCDC150, ZNF425, NUB1, BTC, KCTD3, EVI5L, IQGAP3, COPB2, IFT70A, MIR3678, INTS4, CIAO1, SUSD6, CDK4, STRAP, EBF2, FZD7, ZNF767P,
WASHC4, SLIRP-OT1, ABHD4, TBC1D22B, BLOC1S4, EP300, PTGES3, MORF4L1, TFE3, ATP5ME, LGALS1, METTL5, SMIM15, FAM8A1, SRP14, WBP1L, GPR137, SMARCA4, ZSCAN25, CTSO, LRP11, TBC1D19, CYRIB, NDUFAB1, OSTF1,
GNPNAT1, SPIN4, ZNF623, TIMM9, MRPL36, CNOT10, RPP14, ZNF587, CEP170, GABPB1, VPS45, ATR, TMT1B, ETF1, HNRNPUL2, HNRNPD, SLC25A28, SLC26A1, RAB3C, FBXO5, ELOF1, TXLNA, FUCA1, LEPROT, LZIC,
EEF1D, MIR4520-2, PEX7, MRPS35, CRTAP, VPS16, MIR4781, SNORA24, SMC4, METAP1, PLEKHM3, TCIRG1, CCDC146, NDOR1, CIRBP, ZNF782, INTS6, TRAPPC10, UBIAD1, ADGRG6, U2AF1L4, RABEPK, GNA12, HLA-L, LOC646903,
WDFY2, NARS1, P4HTM, DCP2, SRGAP1, RPL13, YRDC, PSME3, AUP1, TKFC, ZNF322, C11orf65, ATP5PD, ARPC4, ERP44, NFKBIL1, MYL12A, CCDC82, NTAN1, NSUN3, CLN5, VPS11, SCNM1, CNOT6, ANKLE2,
NR1D1, PPM1B, H2AC17, MTPN, RPL15, ARG2, MPHOSPH8, PNPLA4, C5orf22, IL17RC, NPRL2, PAIP1, TTLL11, TEX264, RPE, MCTS2, SART3, ANAPC11, ADAM22, ASNS, NDUFB5, NDUFA11, CABLES2, SLMO2-ATP5E, SLC25A13,
PARP9, CSNK2A2, PRSS27, ACOT8, NAA30, MTNAP1, RECQL5, ZDHHC12, DYNC1I2, PPID, SARS2, KIFC2, KRT18, PFDN2, EVPL, APBA3, SENP6, PPIA, C8orf44-SGK3, ZNF333, ANKHD1, DRG1, ZNF79, KBTBD2, SMIM11,
MIR4520-1, CEBPD, MIR4469, BOP1, YWHAQ, RPF1, NOB1, FKBP14, DRC3, PHF7, CSNK1A1, TMEM205, OVCA2, LYN, ZNF816, SUN2, IMPACT, NDUFC2-KCTD14, ESYT1, SNX13, APOBEC3B, MICU2, QPCTL, KRCC1, ANKRD13C,
ADCK1, ARF1, CCZ1B, NOC2L, SUGT1P3, ZNF143, DDX50, TRADD, LRRCC1, PJVK, ARPC2, SNORD50B, RAB35, TNFSF13, RANBP3, XPO1, TTC9C, GLDC, NDUFS7, PPIH, PGM2L1, UBE2C, SENP5, C1QTNF2, COG2,
ARHGEF12, GLT8D1, RGS10, CFAP410, DDX51, SRSF9, RAPGEF3, TBX1, MRPL13, MIR1915, STMN3, POLR3E, GTF2B, RHOF, ACAD10, NME1, FBXW9, ATG4B, SAP30BP, DNASE1L1, WDR36, CHMP1A, RAB26, BAG5, KCNJ5-AS1,
CFAP53, BNC1, BBOF1, ZNRD2, PCGF2, TMEM154, TEX9, FKBP7, VPS13A, TBC1D12, TPBG, EPM2A, HSPA8, MAN1A2, UBR2, RAB2B, SLC12A2, RHPN1-AS1, METTL2B, GCFC2, NT5C, TBC1D31, EDEM1, PRKCSH, WDR55,
MDM2, KBTBD7, MLST8, ATP5MG, CCT3, ABCA17P, KLF5, TBC1D32, PDZK1, ZNF485, CSPP1, SAYSD1, MORC2, KMT2E, PLEKHG2, EIF4A2, CDC5L, DUSP6, PRR15L, POLR2G, XPO6, LIMS1, TOMM70, LAMA5, CFAP418,
ABCA15P, ZFP3, GATAD1, SCLT1, JAK2, CCNT2, TTC33, ZNF256, POLR2C, RPS6KC1, RNF32-DT, MIR4683, PPME1, SPAG5-AS1, NDUFS1, GRK4, DDX3X, STT3A, SAP30, HES3, HYCC2, ECH1, ARRDC3, ABHD17C, MATCAP2,
RARS1, SNAI3, MRPL39, SYNCRIP, TMEM129, ATXN7L3, TOB2P1, GABPA, CREB1, ACAD9, D2HGDH, PATL1, SPRED2, ZNF813, PEX39, URM1, RPL38, DDOST, PTPN4, ALG6, ARF3, EIF5A2, E2F8, CCDC134, USP42,
TBC1D2B, LRR1, WDR90, SAP18, NCLN, LRRC28, ATG2B, SNORD2, ZNF224, PTPRG, TSR2, TTC13, PLEKHO2, RBM14-RBM4, GPKOW, FSIP1, ZNF268, RPL35A, CCDC142, SLC50A1, PKIG, SNRNP35, ZW10, WDR17, GMEB1,
GSTT1, MIR639, PUS10, MRPL3, MRM3, SELENOS, FAM174A, ZNF639, DMAP1, METTL25B, DYNLT2B, AGBL5, EWSR1, GPRC5C, POF1B, ACYP2, SRRM1, DUSP14, SF3A2, POLR3D, GALE, ZMYM5, TTC28-AS1, DNAAF1, WDHD1,
ZNF684, PPIL2, ZNF629, GLCE, ALOXE3, NANP, CRNDE, PTGR3, FRS2, GORASP1, LOC728730, PTPN2, NUP155, TCERG1, RPTOR, SRSF2, HERC3, EFCAB6, KIF9, ATG3, ATF7IP2, IQUB, SH3BGRL3, CPOX, RNASEK,
LONP1, SAR1A, PHKB, JDP2, SMAD5, FBXO41, ELOA, AKIP1, PPIL3, ENOPH1, ELMO1, TIAM1, PPP1R27, CORO1C, WDR5, MIR4736, STXBP3, FPGT-TNNI3K, SSC4D, PSME3IP1, LRP8, RIBC1, ZSCAN21, RCHY1, TEP1,
PAGR1, MFSD1, SCAND3, GID4, ACAP2, CDC123, IMPA1, SYDE2, HSPA4, RAET1K, UPK1A, ZNF487, PAFAH1B3, NPM3, USF2, MAML3, GRB7, DTD1, PRDX3, CEMP1, DNAJC21, CRB3, NKIRAS1, POR, PLPP3,
CEP120, LCA5L, GNMT, LIMD1, RFWD3, TMBIM6, TECPR1, SEMA7A, SLC2A4, CHTF18, ZNF254, URB2, RBM28, DNLZ, LRPPRC, ZNF697, SNRPD1, TYW1B, ARL3, ZBTB11, CYB561A3, TSFM, TENT2, KPNA1, SRRD,
ZNF567, TNK2, NXPH3, MIER1, ENDOG, HIPK1, KAT5, ALKBH8, NPHP3, UBAP1, HMGA1, FAM241B, CITED2, SF3B4, RNASEK-C17orf49, RPL19, SINHCAF, MGME1, FERMT2, GEMIN7, DPH3, NDUFB3, MALAT1, SRP54, NHP2,
H2BC21, VAMP4, DUSP19, CCDC180, TEX2, PNISR, H2AC11, ZFYVE19, ASH1L, CDCA5, POC1B-GALNT4, COPA, AP5M1, PSMA6, OTUD7B, SRSF1, HSPB6, RFC3, MIR4665, U2AF2, CELSR3, MRPL10, CHEK2, BLZF1, TIPARP-AS1,
ZCCHC3, MACROD1, TESK2, PDHA1, PELP1, TMCO1, SDC2, HROB, CNOT2, TRIP10, ZC3H10, CYP46A1, TTC16, EIPR1, CD8A, RPL22L1, SPHK2, PROSER3, C1GALT1, NSUN5, RPL3, ADAM9, CETN3, CPLX2, CXorf38,
PLPP6, RAP1B, ZNF696, GTF2A1, DCAF4, PTCD2, ZNF304, ZFP36, DARS1, TIMM29, SLC35C1, ORC2, RPL26L1, HIC1, SCARNA13, DBF4B, TLCD1, ACTR3C, YPEL2, C1orf56, EGLN3, ADSS2, SEC31A, ULK1, TNIK,
TIPE1, OGFOD3, S100PBP, CCDC159, ASB1, BIN3, STARD3, NXT1, FAAH, ALG14, YIF1A, OSBPL11, CCDC122, RAB1A, SERINC1, MADD, SCAF8, FUT4, NME9, ASAH2B, RAB40C, UBE2F-SCLY, MED17, TAF5, SLC13A2,
STEAP2, UBOX5, MIR663B, AP1S2, GIGYF2, KDM5A, HPF1, C11ORF48, DGKE, SLC9A1, ZFAND4, NFKBIB, TMEM248, COMMD7, ANKRD2, GATC, ZACN, MTMR9, NR1H2, MCCC2, CALCOCO2, FUBP3, CTNS, PURA, DHX33,
SHC1, ZNF347, KDM1B, ZNF24, CPSF1, CHCHD6, TBP, STRADA, NEDD8, CSTF2, CENPO, H4C8, CCND1, HSDL1, SMARCE1, MIR1204, RPS4X, SCAND2P, METTL6, KIF2A, NEMP1, LOC100270746, IRF2, IFT140, NEK11
